Organism: Mus musculus
Source: Alliance of Genome Resources disease annotations
Evidence codes: IEA electronic annotation

Associated genes (2):
- Ppara (peroxisome proliferator activated receptor alpha): implicated via orthology, IEA based on Ppara (Rno)
- Bdnf (brain derived neurotrophic factor): marker via orthology, IEA based on Bdnf (Rno)

Disease: hypertensive encephalopathy
Brain dysfunction or damage resulting from sustained MALIGNANT HYPERTENSION. When BLOOD PRESSURE exceeds the limits of cerebral autoregulation, cerebral blood flow is impaired (BRAIN ISCHEMIA). Clinical manifestations include HEADACHE; NAUSEA; VOMITING; SEIZURES; altered mental status (in some cases progressing to COMA); PAPILLEDEMA; and RETINAL HEMORRHAGE.
Identifier: DOID:9427
Parent terms: is a intracranial hypertension
